# protein maturation (GO:0051604)

Organism: Caenorhabditis elegans
Source: WormEnrichr library GO Biological Process 2018
Set type: genes annotated to a Gene Ontology biological process

Genes (23):
- aph-1 (Gamma-secretase subunit aph-1)
- aph-2 (Nicastrin)
- ced-9 (Apoptosis regulator ced-9)
- cpd-1 (Peptidase M14 domain-containing protein)
- cpd-2 (Peptidase M14 domain-containing protein)
- csp-1 (Caspase A subunit p16)
- egl-21 (Carboxypeptidase E)
- F46F5.5 (Lon proteolytic domain-containing protein)
- K11G12.6 (Lipase maturation factor)
- lias-1 (Lipoyl synthase, mitochondrial)
- lonp-2 (Lon protease homolog 2, peroxisomal)
- lpd-8
- mppa-1 (Mitochondrial-processing peptidase subunit alpha)
- mppb-1 (Mitochondrial-processing peptidase subunit beta)
- popl-5 (Ribonuclease P/MRP protein subunit POP5)
- R04B3.2 (Glycosylasparaginase beta chain)
- R13H4.6 (Lon proteolytic domain-containing protein)
- rom-3 (Peptidase S54 rhomboid domain-containing protein)
- rom-4 (Peptidase S54 rhomboid domain-containing protein;Rhomboid-like protein)
- sep-1 (Separin homolog sep-1)
- ucr-1 (Cytochrome b-c1 complex subunit 1, mitochondrial;Peptidase M16 C-terminal domain-containing protein)
- Y39B6A.3 (Iron-sulfur cluster assembly 1 homolog, mitochondrial)
- Y54G11A.9 (Core domain-containing protein)
